# Lymphoid cells, Placenta

Organism: Homo sapiens
Source: ScType database
Tissue: Placenta

Expressed markers (15):
- ANKRD36BP2 (ankyrin repeat domain 36B pseudogene 2)
- GZMH (granzyme H)
- IFNG-AS1 (IFNG regulatory antisense RNA 1)
- IGHG3 (immunoglobulin heavy constant gamma 3 (G3m marker))
- IGHGP (immunoglobulin heavy constant gamma P (non-functional))
- IGHM (immunoglobulin heavy constant mu)
- IKZF3 (IKAROS family zinc finger 3)
- JCHAIN (joining chain of multimeric IgA and IgM)
- KLRC2 (killer cell lectin like receptor C2)
- KLRC3 (killer cell lectin like receptor C3)
- LCK (LCK proto-oncogene, Src family tyrosine kinase)
- LINC00861 (long independently transcribed non-coding RNA 861)
- PTGDR (prostaglandin D2 receptor)
- TIGIT (T cell immunoreceptor with Ig and ITIM domains)
- TNFRSF18 (TNF receptor superfamily member 18)
